WAY-311460
Homo sapiens, Probes & Drugs

Targets (5):
- FTL (ferritin light chain): biochemical pActivity 4.3
- MAPT (microtubule associated protein tau): biochemical pActivity 4.4
- NPSR1 (neuropeptide S receptor 1): biochemical pActivity 5.0
- PTPN11 (protein tyrosine phosphatase non-receptor type 11): biochemical pActivity 5.5
- RORC (RAR related orphan receptor C): biochemical pActivity 4.95
